# Alpha-defensins

Organism: Homo sapiens
Source: Enrichr library Reactome Pathways 2024
Set type: genes taking part in a curated pathway
Resource: https://reactome.org/download-data

Genes (10):
- ART1 (ADP-ribosyltransferase 1)
- PRSS2 (serine protease 2)
- PRSS3 (serine protease 3)
- DEFA5 (defensin alpha 5)
- DEFA6 (defensin alpha 6)
- DEFA1 (defensin alpha 1)
- DEFA4 (defensin alpha 4)
- DEFA3 (defensin alpha 3)
- CD4 (CD4 molecule)
- ERVW-1 (endogenous retrovirus group W member 1, envelope)
